Organism: Homo sapiens
Source: Enrichr library PFOCR Pathways 2023
Set type: genes read from a pathway figure of a published paper
Resource: https://pfocr.wikipathways.org/

Genes (9):
CYP17A1 DHCR7 CYP21A1 CYP11B2 CYP19A1 CYP21A2 CYP11B1 STAR CYP11A1

Gene set: PMC7276297 F1
Study: PMC7276297
